Noonan syndrome 7
Danio rerio, Alliance of Genome Resources disease annotations

A Noonan syndrome that has material basis in heterozygous mutation in the BRAF gene.

Identifier: DOID:0060585
Synonyms: NS7
Parent terms: is a autosomal dominant disease; is a Noonan syndrome
Evidence codes: IEA electronic annotation

Associated genes (1):
- braf (B-Raf proto-oncogene, serine/threonine kinase): implicated via orthology, IEA based on BRAF (Hsa)
